Organism: Mus musculus
Source: MSigDB 2026.2.Mm, Reactome pathways

Members (83):
- Ctbp1 (C-terminal binding protein 1)
- Ctbp2 (C-terminal binding protein 2)
- Dnttip1 (deoxynucleotidyltransferase, terminal, interacting protein 1)
- Eed (embryonic ectoderm development)
- Ezh2 (enhancer of zeste 2 polycomb repressive complex 2 subunit)
- H2ab1 (H2A.B variant histone 1)
- H2ab2 (H2A.B variant histone 2)
- H2ab3 (H2A.B variant histone 3)
- H2ac1 (H2A clustered histone 1)
- H2ac10 (H2A clustered histone 10)
- H2ac11 (H2A clustered histone 11)
- H2ac12 (H2A clustered histone 12)
- H2ac13 (H2A clustered histone 13)
- H2ac15 (H2A clustered histone 15)
- H2ac18 (H2A clustered histone 18)
- H2ac19 (H2A clustered histone 19)
- H2ac20 (H2A clustered histone 20)
- H2ac22 (H2A clustered histone 22)
- H2ac23 (H2A clustered histone 23)
- H2ac24 (H2A clustered histone 24)
- H2ac4 (H2A clustered histone 4)
- H2ac6 (H2A clustered histone 6)
- H2ac7 (H2A clustered histone 7)
- H2ac8 (H2A clustered histone 8)
- H2aj (H2J.A histone)
- H2ax (H2A.X variant histone)
- H2az2 (H2A.Z histone variant 2)
- H2bc1 (H2B clustered histone 1)
- H2bc11 (H2B clustered histone 11)
- H2bc12 (H2B clustered histone 12)
- H2bc13 (H2B clustered histone 13)
- H2bc15 (H2B clustered histone 15)
- H2bc18 (H2B clustered histone 18)
- H2bc21 (H2B clustered histone 21)
- H2bc22 (H2B clustered histone 22)
- H2bc23 (H2B clustered histone 23)
- H2bc24 (H2B clustered histone 24)
- H2bc26 (H2B clustered histone 26)
- H2bc27 (H2B clustered histone 27)
- H2bc3 (H2B clustered histone 3)
- H2bc4 (H2B clustered histone 4)
- H2bc6 (H2B clustered histone 6)
- H2bc7 (H2B clustered histone 7)
- H2bc8 (H2B clustered histone 8)
- H2bc9 (H2B clustered histone 9)
- H3c1 (H3 clustered histone 1)
- H3c10 (H3 clustered histone 10)
- H3c11 (H3 clustered histone 11)
- H3c13 (H3 clustered histone 13)
- H3c14 (H3 clustered histone 14)
- H3c15 (H3 clustered histone 15)
- H3c2 (H3 clustered histone 2)
- H3c3 (H3 clustered histone 3)
- H3c4 (H3 clustered histone 4)
- H3c6 (H3 clustered histone 6)
- H3c7 (H3 clustered histone 7)
- H3c8 (H3 clustered histone 8)
- H3f3a (H3.3 histone A)
- H3f3b (H3.3 histone B)
- H4c1 (H4 clustered histone 1)
- H4c11 (H4 clustered histone 11)
- H4c12 (H4 clustered histone 12)
- H4c14 (H4 clustered histone 14)
- H4c16 (H4 histone 16)
- H4c17 (H4 clustered histone 17)
- H4c18 (H4 clustered histone 18)
- H4c2 (H4 clustered histone 2)
- H4c3 (H4 clustered histone 3)
- H4c4 (H4 clustered histone 4)
- H4c6 (H4 clustered histone 6)
- H4c8 (H4 clustered histone 8)
- H4c9 (H4 clustered histone 9)
- Hdac1 (histone deacetylase 1)
- Kdm1a (lysine (K)-specific demethylase 1A)
- Kmt5a (lysine methyltransferase 5A)
- Rbbp4 (retinoblastoma binding protein 4, chromatin remodeling factor)
- Rbbp7 (retinoblastoma binding protein 7, chromatin remodeling factor)
- Smarca4 (SWI/SNF related, matrix associated, actin dependent regulator of chromatin, subfamily a, member 4)
- Suz12 (SUZ12 polycomb repressive complex 2 subunit)
- Tle1 (transducin-like enhancer of split 1)
- Twist1 (twist basic helix-loop-helix transcription factor 1)
- Zeb1 (zinc finger E-box binding homeobox 1)
- Zmym2 (zinc finger, MYM-type 2)

Set: REACTOME_REGULATION_OF_CDH1_GENE_TRANSCRIPTION
Regulation of CDH1 Gene Transcription
Exact source: R-MMU-9764560
